# Med30 (mediator complex subunit 30)

Organism: Mus musculus
Source: RegNetwork

Targets (57):
Cdk8 Dpy30 Med12 Med4 Tgfb1 Wnt1 Cdk9 Med13l Med1 Rxra Plin1 Fabp4 Med10 Med31 Med25 Ncoa6 Smarcd3 Ep300 Med13 Thrap3 Ccnd3 Med15 Cebpa Med18 Tfcp2l1
Ncoa3 Cebpb Wnt10b Med21 Med14 Rpa3 Hdac3 Med28 Pparg Med19 Med23 Lep Med11 Cd36 Med27 Pck1 Med30 Med16 Med17 Egr2 Tnf Klf4 Ppargc1a Tgs1 Pbxip1
Esrrb Cdk19 Lpl Med26 Adipoq Tbl1xr1 Med7
